Organism: Candida tropicalis MYA-3404
Source: Gene Ontology annotations
Aspect: molecular function
Evidence codes: IEA electronic annotation

Genes annotated directly (1):
- CTRG_05872 (uncharacterized protein): enables, IEA

GO term: L-proline transmembrane transporter activity
Enables the transfer of L-proline from one side of a membrane to the other. L-proline is pyrrolidine-2-carboxylic acid.
Identifier: GO:0015193
Parent terms: is a neutral L-amino acid transmembrane transporter activity; is a L-amino acid transmembrane transporter activity
